Amyloidosis cutis dyschromia
Homo sapiens, DisGeNET, all sources

UMLS: C4554601
Class: Disease or Syndrome

Score 0.3 or more (1):
- GPNMB (glycoprotein nmb)

Score below 0.1, mostly text-mined (83):
CRK, MAPK14, CXCL10, MAPK1, SOX9, TRPV1, AIMP2, GRAP2, AHSA1, RNF19A, POLDIP2, IL33, FOXF1, FLG, IFNG, IL4, IL6, IL10, CCL17, STAT3, TLR4, TNF, TRPA1, CCL27, GADD45G,
CRIPTOP6, ACD, AKT1, BMPR2, CD1A, CD1D, CETP, CNR2, ACE, DHODH, FN1, FOS, FOSB, CCR10, CXCR3, GRP, HPD, IFNA1, IFNA13, IL1A, IL1B, IL9, IL16, IL17A, JAK2,
JUN, JUNB, JUND, KRT17, CCL2, CCL8, CCL19, CXCL11, SDC1, TP53, STC2, CCN6, SOCS3, AIMP1, IL24, AGO2, VSX1, IL22, IL23A, IL17D, IL26, MYDGF, SUCNR1, CLMP, PDCD1LG2,
NLRP3, MRGPRX2, IL27, MCIDAS, FLG2, MIR155, MIR21, CCR2
